ZNF257 (zinc finger protein 257)
Homo sapiens, TransmiR v3, ChIP-seq

Level 1: binding at a predicted promoter (6):
hsa-mir-4773-2, hsa-mir-6846, hsa-mir-3978, hsa-mir-634, hsa-mir-652, hsa-mir-12136

Level 2: binding at a promoter supported by high-throughput data (2):
hsa-mir-612, hsa-mir-7705
